Organism: Homo sapiens
Source: Harmonizome dataset GO Biological Process Annotations 2023
Set type: biological process
Association: gene-biological process associations from curated gene annotations
Measurement: association by literature curation

Genes (22):
CHMP1A, CHMP7, CHMP3, RAB3A, CHMP5, CHMP2B, SMPD1, ANXA6, CHMP4C, TRIM72, VPS4B, MYOF, CHMP6, MYH9, SYT11, VPS4A, CHMP2A, SYT7, ARL8B, CHMP4A, SYTL4, CHMP1B

Gene set: plasma membrane repair
The resealing of a cell plasma membrane after cellular wounding due to, for instance, mechanical stress. (Gene Ontology, GO_0001778)
Link: http://amigo.geneontology.org/amigo/term/GO_0001778
